HP_LIMB_MYOCLONUS
Homo sapiens, MSigDB 2026.2.Hs, Human Phenotype Ontology

Limb myoclonus

Exact source: HP:0045084

Members (26):
- ABCD1 (ATP binding cassette subfamily D member 1)
- ASAH1 (N-acylsphingosine amidohydrolase 1)
- CACNA1H (calcium voltage-gated channel subunit alpha1 H)
- CDKL5 (cyclin dependent kinase like 5)
- DRD2 (dopamine receptor D2)
- GABBR2 (gamma-aminobutyric acid type B receptor subunit 2)
- GABRA1 (gamma-aminobutyric acid type A receptor subunit alpha1)
- GABRB3 (gamma-aminobutyric acid type A receptor subunit beta3)
- GABRG2 (gamma-aminobutyric acid type A receptor subunit gamma2)
- JRK (Jrk helix-turn-helix protein)
- KCNQ2 (potassium voltage-gated channel subfamily Q member 2)
- KCNQ3 (potassium voltage-gated channel subfamily Q member 3)
- KCTD17 (potassium channel tetramerization domain containing 17)
- KCTD7 (potassium channel tetramerization domain containing 7)
- MAPT (microtubule associated protein tau)
- MECP2 (methyl-CpG binding protein 2)
- NOP56 (NOP56 ribonucleoprotein)
- NTNG1 (netrin G1)
- PRDX3 (peroxiredoxin 3)
- PRNP (prion protein (Kanno blood group))
- PRRT2 (proline rich transmembrane protein 2)
- SCN2A (sodium voltage-gated channel alpha subunit 2)
- SCN8A (sodium voltage-gated channel alpha subunit 8)
- SGCE (sarcoglycan epsilon)
- SMC1A (structural maintenance of chromosomes 1A)
- TOR1A (torsin family 1 member A)
